Organism: Homo sapiens
Source: Rat Genome Database disease ontology annotations (part 1 of 2)
Further genes annotated only to more specific terms: 822
Evidence codes: EXP inferred from experiment; IAGP association of genotype and phenotype; IEP expression pattern; IMP mutant phenotype; ISO sequence orthology; ISS sequence or structural similarity

Genes annotated directly (591):
- ABCA2: EXP from CTD PMID:35663546
- ABCA8 (ATP binding cassette subfamily A member 8): EXP from CTD PMID:35663546
- ABCB1: EXP from CTD PMID:35663546
- ABCC3: EXP from CTD PMID:35663546
- ABCG2: EXP from CTD PMID:35663546
- ACHE: EXP from CTD PMID:35663546
- ACSL4: IAGP from ClinVar PMID:25741868
- ACTL6B (actin like 6B): IAGP from ClinVar PMID:32312822
- ADA: EXP from CTD PMID:35663546
- ADAMTS18: EXP from CTD PMID:35663546
- ADH1A: EXP from CTD PMID:35663546
- ADH1B: EXP from CTD PMID:35663546
- ADH4 (alcohol dehydrogenase 4 (class II), pi polypeptide): EXP from CTD PMID:35663546
- ADH5: EXP from CTD PMID:35663546
- ADH6: EXP from CTD PMID:35663546
- ADRB2: EXP from CTD PMID:35663546
- ADSL: EXP from CTD PMID:35663546
- AEBP1: IAGP from ClinVar PMID:25741868
- AFDN: EXP from CTD PMID:35663546
- AFF4: IAGP from ClinVar PMID:25741868
- AHDC1: IAGP from ClinVar PMID:25741868
- AHI1: IAGP PMID:18782849
- AHR: EXP from CTD PMID:35663546
- AKR1A1: EXP from CTD PMID:35663546
- AKR1B10: EXP from CTD PMID:35663546
- AKR1C2: EXP from CTD PMID:35663546
- AKR1C3: EXP from CTD PMID:35663546
- AKR1C4: EXP from CTD PMID:35663546
- AKR7A2: EXP from CTD PMID:35663546
- AKR7A3: EXP from CTD PMID:35663546
- ALAD: EXP from CTD PMID:35663546
- ALDH1A1: EXP from CTD PMID:35663546
- ALDH1A3: EXP from CTD PMID:35663546
- ALDH1L1: EXP from CTD PMID:35663546
- ALDH2: EXP from CTD PMID:35663546
- ALDH3A1: EXP from CTD PMID:35663546
- ALDH3A2: EXP from CTD PMID:35663546
- ALDH3B1: EXP from CTD PMID:35663546
- ALDH3B2: EXP from CTD PMID:35663546
- ALDH4A1: EXP from CTD PMID:35663546
- ALDH5A1: EXP from CTD PMID:35663546
- ALDH6A1: EXP from CTD PMID:35663546
- ALKBH8: IAGP from ClinVar PMID:25741868
- ALOX12: EXP from CTD PMID:35663546
- ALOX12B: EXP from CTD PMID:35663546
- ALOX15: EXP from CTD PMID:35663546
- ALOX15B: EXP from CTD PMID:35663546
- ALOXE3: EXP from CTD PMID:35663546
- ALPP: EXP from CTD PMID:35663546
- ANK2 (ankyrin 2): IAGP from ClinVar PMID:25650408; IAGP from ClinVar PMID:25741868
- ANKRD11: EXP from CTD PMID:18252227; IAGP from ClinVar PMID:25741868
- AOC1: EXP from CTD PMID:35663546
- AOC2: EXP from CTD PMID:35663546
- AOX1: EXP from CTD PMID:35663546
- AP1G1: IAGP from ClinVar PMID:25741868
- APC (APC regulator of Wnt signaling pathway): EXP from CTD PMID:35663546
- AQP4: EXP from CTD PMID:35663546
- AQP9: EXP from CTD PMID:35663546
- ARHGAP33 (Rho GTPase activating protein 33): ISO PMID:25869807
- ARHGEF9: IAGP from ClinVar; IAGP from ClinVar PMID:25678704; IAGP from ClinVar PMID:25741868
- ARID1B: IAGP from ClinVar PMID:25741868; ISO PMID:28867767; ISS from MouseDO
- ARID2: IAGP from ClinVar PMID:25741868
- ARSB: EXP from CTD PMID:35663546
- ARSF: EXP from CTD PMID:35663546
- ARSG: EXP from CTD PMID:35663546
- ARSH: EXP from CTD PMID:35663546
- ARSI: EXP from CTD PMID:35663546
- ARSK: EXP from CTD PMID:35663546
- ARSL: ISO from CTD PMID:35663546
- ASH1L (ASH1 like histone lysine methyltransferase): IAGP from ClinVar PMID:23033978; IAGP from ClinVar PMID:25741868
- ASXL1: IAGP from ClinVar; IAGP from ClinVar PMID:25741868
- ASXL2: IAGP from ClinVar PMID:25741868
- ASXL3 (ASXL transcriptional regulator 3): IAGP from ClinVar PMID:25741868
- ATP1A3: EXP from CTD PMID:35663546
- ATP1A4: EXP from CTD PMID:35663546
- ATP1B2: EXP from CTD PMID:35663546
- ATP8A1: IAGP from ClinVar PMID:25741868
- AUTS2: IAGP from ClinVar PMID:25741868
- AVPR1A: EXP from CTD PMID:20546835
- AVPR1B: IAGP PMID:27920663
- B3GAT2: EXP from CTD PMID:35663546
- BAIAP2: IAGP PMID:20888579; ISO PMID:25600067
- BCHE: EXP from CTD PMID:35663546
- BCL11A: IAGP PMID:25363760
- BCL11B: IAGP from ClinVar PMID:25741868
- BDNF: EXP from CTD PMID:24781735; IEP PMID:21984201
- BICD2: IAGP from ClinVar PMID:25741868
- BICRAL: IAGP from ClinVar PMID:25741868
- BPTF: IAGP from ClinVar PMID:25741868
- BRWD3: IAGP from ClinVar PMID:25741868
- BSN: IAGP from ClinVar PMID:25741868
- CA2: EXP from CTD PMID:31209396
- CACNA1A: IAGP from ClinVar PMID:10371528; IAGP from ClinVar PMID:25741868
- CACNA1C: IAGP from ClinVar PMID:25741868
- CACNA1D: IAGP from ClinVar PMID:25741868
- CADM2 (cell adhesion molecule 2): IAGP PMID:21996756
- CAMK2A: IAGP from ClinVar PMID:25741868; ISS from MouseDO
- CAMK2B: IAGP from ClinVar PMID:25741868
- CAPRIN1: IAGP from ClinVar PMID:25741868
- CASZ1: IAGP from ClinVar PMID:25741868
- CBR1: EXP from CTD PMID:35663546
- CBR3: EXP from CTD PMID:35663546
- CBS: EXP from CTD PMID:35663546
- CCDC39: EXP from CTD PMID:35663546
- CCDC40: EXP from CTD PMID:35663546
- CDC42BPB: IAGP from ClinVar PMID:25741868
- CDH10: EXP from CTD PMID:28191889
- CELSR1: IAGP from ClinVar PMID:25741868
- CELSR3: IAGP from ClinVar PMID:25741868
- CEP104: IAGP from ClinVar PMID:25741868
- CEP41: EXP from CTD PMID:21438139; IAGP from ClinVar PMID:25741868; IAGP from ClinVar PMID:28492532
- CES2: EXP from CTD PMID:35663546
- CES3: EXP from CTD PMID:35663546
- CFTR: EXP from CTD PMID:35663546
- CGB1: EXP from CTD PMID:35663546
- CGN: EXP from CTD PMID:35663546
- CGNL1: EXP from CTD PMID:35663546
- CHAT: EXP from CTD PMID:35663546
- CHD2: EXP from CTD PMID:28191889; IAGP from ClinVar PMID:25741868
- CHD7: IAGP from ClinVar PMID:25741868
- CHD8: EXP from CTD PMID:24998929; IAGP from ClinVar; IAGP from ClinVar PMID:25741868; 2 more
- CHRNA7: IAGP from ClinVar PMID:20506139
- CHST10 (carbohydrate sulfotransferase 10): EXP from CTD PMID:35663546
- CHST11: EXP from CTD PMID:35663546
- CHST12: EXP from CTD PMID:35663546
- CHST13: EXP from CTD PMID:35663546
- CHST14: EXP from CTD PMID:35663546
- CHST3: EXP from CTD PMID:35663546
- CHST4: EXP from CTD PMID:35663546
- CHST5: EXP from CTD PMID:35663546
- CHST6: EXP from CTD PMID:35663546
- CHST8: EXP from CTD PMID:35663546
- CIC: EXP from CTD PMID:28288114; IAGP from ClinVar PMID:25741868; IAGP from ClinVar PMID:35165976
- CIRBP: EXP from CTD PMID:24781735
- CLCN3: IAGP from ClinVar PMID:25741868
- CLDN3: EXP from CTD PMID:35663546
- CNOT3: IAGP from ClinVar PMID:25741868
- CNTN4: IAGP from ClinVar PMID:25741868
- CNTN6: IAGP from ClinVar PMID:25741868
- CNTNAP2: EXP from CTD PMID:20176116; IAGP PMID:18179895; IAGP from ClinVar PMID:25741868; 4 more
- COMT: EXP from CTD PMID:35663546 | susceptibility, IAGP PMID:25325218
- CP: EXP from CTD PMID:35663546
- CREB1: treatment, ISO PMID:29218394
- CRYZ: EXP from CTD PMID:35663546
- CSH1: EXP from CTD PMID:35663546
- CSMD1: IAGP from ClinVar; IAGP from ClinVar PMID:25741868
- CSMD2: IAGP from ClinVar PMID:25741868
- CSNK2A1: IAGP from ClinVar PMID:25741868
- CSNK2B: IAGP from ClinVar PMID:25741868
- CTTNBP2: EXP from CTD PMID:28191889
- CUBN: IAGP from ClinVar PMID:15024727
- CUL3: IAGP from ClinVar PMID:17576681; IAGP from ClinVar PMID:22914163
- CUX2 (cut like homeobox 2): IAGP from ClinVar PMID:25741868
- CYFIP1: IAGP from ClinVar PMID:25741868; IEP PMID:20029941 | susceptibility, IAGP PMID:24442360
- CYP11A1: EXP from CTD PMID:35663546
- CYP11B2: EXP from CTD PMID:35663546
- CYP19A1: EXP from CTD PMID:35663546
- CYP1A1: EXP from CTD PMID:35663546
- CYP1A2: EXP from CTD PMID:35663546
- CYP21A2: EXP from CTD PMID:35663546
- CYP24A1: EXP from CTD PMID:35663546
- CYP26B1: EXP from CTD PMID:35663546
- CYP27A1: EXP from CTD PMID:35663546
- CYP27B1: EXP from CTD PMID:35663546
- CYP27C1: EXP from CTD PMID:35663546
- CYP2A13: EXP from CTD PMID:35663546
- CYP2A7: EXP from CTD PMID:35663546
- CYP2B6: EXP from CTD PMID:35663546
- CYP2C19: EXP from CTD PMID:35663546
- CYP2C8: EXP from CTD PMID:35663546
- CYP2C9: EXP from CTD PMID:35663546
- CYP2D6: EXP from CTD PMID:35663546
- CYP2F1: EXP from CTD PMID:35663546
- CYP2J2: EXP from CTD PMID:35663546
- CYP2R1: EXP from CTD PMID:35663546
- CYP2S1 (cytochrome P450 family 2 subfamily S member 1): EXP from CTD PMID:35663546
- CYP2U1: EXP from CTD PMID:35663546
- CYP39A1: EXP from CTD PMID:35663546
- CYP3A43: EXP from CTD PMID:35663546
- CYP3A5: EXP from CTD PMID:35663546
- CYP3A7 (cytochrome P450 family 3 subfamily A member 7): EXP from CTD PMID:35663546
- CYP4A11: EXP from CTD PMID:35663546
- CYP4A22: EXP from CTD PMID:35663546
- CYP4B1: EXP from CTD PMID:35663546
- CYP4F12 (cytochrome P450 family 4 subfamily F member 12): EXP from CTD PMID:35663546
- CYP4F2: EXP from CTD PMID:35663546
- CYP4F22: EXP from CTD PMID:35663546
- CYP4F8: EXP from CTD PMID:35663546
- CYP4X1: EXP from CTD PMID:35663546
- CYP7A1: EXP from CTD PMID:35663546
- D2HGDH (D-2-hydroxyglutarate dehydrogenase): IAGP from ClinVar PMID:25741868
- DCC: IAGP from ClinVar PMID:25741868
- DDHD1 (DDHD domain containing 1): EXP from CTD PMID:31209396
- DDX3X: IAGP from ClinVar PMID:25741868
- DEAF1: IAGP from ClinVar PMID:25741868; IAGP from ClinVar PMID:30763456
- DGCR8: IAGP from ClinVar PMID:25741868
- DHCR24: EXP from CTD PMID:24781735
- DHRS1: EXP from CTD PMID:35663546
- DHRS2: EXP from CTD PMID:35663546
- DHX30: IAGP from ClinVar PMID:25741868
- DIO2: EXP from CTD PMID:24781735
- DIO3: EXP from CTD PMID:24781735
- DIP2A: EXP from CTD PMID:28191889; IAGP from ClinVar PMID:25741868
- DIP2B: IAGP from ClinVar PMID:25741868
- DIPK2A: EXP from CTD PMID:21283809
- DIPK2B: EXP from CTD PMID:21264219
- DLG4: EXP from CTD PMID:20952458; ISS from MouseDO
- DLL1 (delta like canonical Notch ligand 1): IAGP from ClinVar PMID:25741868
- DLX1: EXP from CTD PMID:21302352
- DNAAF1: EXP from CTD PMID:35663546
- DNAAF2: EXP from CTD PMID:35663546
- DNAH11: EXP from CTD PMID:35663546
- DNAH5: EXP from CTD PMID:35663546
- DNAH7: EXP from CTD PMID:35663546
- DNAI1: EXP from CTD PMID:35663546
- DNAI2: EXP from CTD PMID:35663546
- DNMT1: EXP from CTD PMID:35663546
- DNMT3A: EXP from CTD PMID:25290267; IAGP from ClinVar PMID:23849776; IAGP from ClinVar PMID:25741868
- DNMT3B: EXP from CTD PMID:25290267
- DOCK4: IAGP from ClinVar PMID:20346443
- DPF2: IAGP from ClinVar PMID:25741868
- DPP10: EXP from CTD PMID:18252227
- DPP6: EXP from CTD PMID:18252227
- DPYD: EXP from CTD PMID:18252227
- DPYSL5: IAGP from ClinVar PMID:25741868
- DRD4: EXP from CTD PMID:35663546
- DSCAM (DS cell adhesion molecule): IAGP from ClinVar PMID:25363760
- DYNC1H1: IAGP from ClinVar PMID:25741868; IAGP from ClinVar PMID:28492532
- DYRK1A: IAGP PMID:25707398; IAGP from ClinVar PMID:25741868; ISO PMID:29223763
- EBF3: IAGP from ClinVar PMID:25741868
- EBI3: EXP from CTD PMID:35663546
- EED (embryonic ectoderm development): IAGP from ClinVar PMID:25741868
- EHMT1: IAGP from ClinVar PMID:20945554
- EIF4B: IEP PMID:25627160
- EN2: EXP from CTD PMID:25290267; ISS from MouseDO
- EPHX1: EXP from CTD PMID:35663546
- EPHX2: EXP from CTD PMID:30890645
- FAM53C: IAGP from ClinVar PMID:25741868
- FBN2: EXP from CTD PMID:35663546
- FEV: EXP from CTD PMID:31209396
- FGFR3: IAGP from ClinVar PMID:25741868
- FLT1: EXP from CTD PMID:35663546
- FMO1: EXP from CTD PMID:35663546
- FMO2: EXP from CTD PMID:35663546
- FMO3: EXP from CTD PMID:35663546
- FMO4: EXP from CTD PMID:35663546
- FMR1: ISO PMID:24773431; ISS from MouseDO
- FOLR2: EXP from CTD PMID:35663546
- FOXG1: IAGP from ClinVar PMID:25741868
- FOXP1: EXP from CTD PMID:21572417; IAGP from ClinVar PMID:25741868
- FOXP2: EXP from CTD PMID:35663546; IAGP PMID:24356376
- FTSJ1: IAGP from ClinVar PMID:25741868
- GABBR2: IAGP from ClinVar PMID:25741868
- GABRA5: EXP from CTD PMID:27231709; IAGP from ClinVar PMID:25741868
- GABRB3: EXP from CTD PMID:22037176; ISS from MouseDO
- GABRD: IAGP from ClinVar PMID:25741868
- GAD1: sexual dimorphism, ISO PMID:27353514
- GAD2: sexual dimorphism, ISO PMID:27353514
- GAL3ST1: EXP from CTD PMID:35663546
- GAL3ST3: EXP from CTD PMID:35663546
- GALNS: EXP from CTD PMID:35663546
- GAPVD1: IAGP from ClinVar PMID:25741868
- GATAD2B (GATA zinc finger domain containing 2B): IAGP from ClinVar PMID:25741868
- GFAP: EXP from CTD PMID:35663546
- GH2: EXP from CTD PMID:35663546
- GIGYF1: IAGP from ClinVar PMID:25741868
- GNB1: IAGP from ClinVar PMID:25741868
- GNGT1: EXP from CTD PMID:35663546
- GPR32: EXP from CTD PMID:35663546
- GPR50: EXP from CTD PMID:20657642
- GPX2: EXP from CTD PMID:35663546
- GPX5: EXP from CTD PMID:35663546
- GPX6: EXP from CTD PMID:35663546
- GRIA1: IAGP from ClinVar PMID:25741868
- GRIA4: IAGP from ClinVar PMID:25741868
- GRIN2B: EXP from CTD PMID:21572417; IAGP from ClinVar PMID:25741868
- GSTA2: EXP from CTD PMID:35663546
- GSTA3: EXP from CTD PMID:35663546
- GSTM1: EXP from CTD PMID:35663546; ISS from MouseDO
- GSTM5: EXP from CTD PMID:35663546
- GSTO1: EXP from CTD PMID:35663546
- GSTP1: EXP from CTD PMID:35663546
- GSTT2: EXP from CTD PMID:35663546
- GTF2I: EXP from CTD PMID:22048961
- GUSB: EXP from CTD PMID:35663546
- HECTD4 (HECT domain E3 ubiquitin protein ligase 4): IAGP from ClinVar PMID:25741868
- HEPACAM: IAGP from ClinVar PMID:30763456
- HEY1: EXP from CTD PMID:20868653
- HFE: EXP from CTD PMID:20808228
- HGF: EXP from CTD PMID:35663546
- HIVEP2: IAGP from ClinVar PMID:25741868
- HK1 (hexokinase 1): IAGP from ClinVar PMID:25741868
- HNRNPU (heterogeneous nuclear ribonucleoprotein U): IAGP from ClinVar PMID:25741868
- HSD17B1: EXP from CTD PMID:35663546
- HSD3B1: EXP from CTD PMID:35663546
- HTRA4: EXP from CTD PMID:35663546
- IFT74: EXP from CTD PMID:35663546
- IHH: IEP PMID:26691363
- IL1RAPL1: EXP from CTD PMID:20479760; IAGP from ClinVar PMID:25741868
- IL33R: EXP from CTD PMID:35663546
- INSR: EXP from CTD PMID:35663546
- INTS6: IAGP from ClinVar PMID:25741868
- IQGAP3: EXP from CTD PMID:28191889
- IQSEC2: IAGP from ClinVar PMID:30763456
- IRF2BPL: IAGP from ClinVar PMID:25741868
- ITGA4: susceptibility, IAGP PMID:19259978
- ITGB3: EXP from CTD PMID:21254450
- ITPR3: EXP from CTD PMID:37047547; ISS from MouseDO
- JAG1: EXP from CTD PMID:35663546
- JAM2: EXP from CTD PMID:35663546
- JAM3: EXP from CTD PMID:35663546
- JARID2: EXP from CTD PMID:21308764
- KAT6A: IAGP from ClinVar; IAGP from ClinVar PMID:25741868
- KCNK3: IAGP from ClinVar PMID:25741868
- KCNMA1: IAGP from ClinVar PMID:25741868
- KCNQ2: IAGP from ClinVar PMID:25741868
- KCNQ3: IAGP from ClinVar PMID:25741868
- KDM3B: IAGP from ClinVar PMID:25741868
- KDM5B: IAGP from ClinVar PMID:25741868
- KDM6A: IAGP from ClinVar PMID:25741868
- KIF13B: IAGP from ClinVar PMID:25741868
- KIF17: EXP from CTD PMID:35663546
- KIFC1 (kinesin family member C1): EXP from CTD PMID:35663546
- KIRREL3: IAGP from ClinVar; IAGP from ClinVar PMID:25741868
- KLHL17: IAGP from ClinVar PMID:25741868
- KMT2A: IAGP from ClinVar PMID:25741868
- KMT2B: IAGP from ClinVar PMID:25741868
- KMT2C: IAGP from ClinVar PMID:25741868
- KMT2D: IAGP from ClinVar PMID:25741868
- KMT2E: IAGP from ClinVar PMID:25741868

Disease: autism spectrum disorder
A pervasive developmental disorder that is a spectrum of psychological conditions. The disease has symptom widespread abnormalities of social interactions and communication, has symptom severely restricted interests and has symptom highly repetitive behavior.
Identifier: DOID:0060041
Synonyms: ASD; Autism Spectrum Disorders
Parent terms: is a pervasive developmental disorder
Child terms with annotated genes: Asperger syndrome (5); intellectual developmental disorder with autistic features and language delay, with or without seizures (1); autistic disorder (1073); Luscan-Lumish Syndrome (1)
